Organism: Homo sapiens
Source: Gene Ontology annotations
Aspect: biological process
Evidence codes: IBA biological aspect of ancestor; IDA direct assay; IEA electronic annotation; TAS traceable author statement

Genes annotated directly (8):
- AIFM2 (AIF family member 2, ferroptosis suppressor): involved in, IDA PMID:35922516; IDA PMID:36788244
- CBR1 (carbonyl reductase 1): involved in, IDA PMID:18449627
- CBR3 (carbonyl reductase 3): involved in, IDA PMID:15537833
- GGCX (gamma-glutamyl carboxylase): involved in, IDA PMID:17073445; IBA; IEA
- NQO1 (NAD(P)H quinone dehydrogenase 1): involved in, IDA PMID:8999809; IEA
- UBIAD1 (UbiA prenyltransferase domain containing 1): involved in, TAS
- VKORC1: involved in, IDA PMID:16270630; IDA PMID:33154105; IEA; IBA
- VKORC1L1: involved in, IDA PMID:21367861; TAS; IEA; IBA

Further genes annotated to more specific terms (5):
CYP4F11 CYP4F12 CYP4F2 CYP4F3 CYP4F8

GO term: vitamin K metabolic process
The chemical reactions and pathways involving any of the forms of vitamin K, quinone-derived vitamins which are involved in the synthesis of blood-clotting factors in mammals. Vitamin K substances share a methylated naphthoquinone ring structure and vary in the aliphatic side chains attached to the molecule.
Identifier: GO:0042373
Synonyms: vitamin K metabolism
Parent terms: is a ketone metabolic process
Child terms with annotated genes: vitamin K biosynthetic process (1); vitamin K catabolic process (6)
